Organism: Drosophila melanogaster
Source: Gene Ontology annotations
Aspect: molecular function
Evidence codes: IBA biological aspect of ancestor; IDA direct assay; IEA electronic annotation; ISS sequence or structural similarity

Genes annotated directly (4):
- CG31937 (uncharacterized protein): enables, ISS
- CG7322 (uncharacterized protein): enables, IBA
- Dhrs4 (Dehydrogenase/reductase 4): enables, IEA; ISS; IBA
- sni (sniffer): enables, IDA PMID:15120069; IDA PMID:21167142; IEA; IBA

GO term: carbonyl reductase (NADPH) activity
Catalysis of the reaction: a secondary alcohol + NADP+ = a ketone + H+ + NADPH.
Identifier: GO:0004090
Parent terms: is a alcohol dehydrogenase (NADP+) activity
